Phenotype: unilateral cryptorchism
Species: Mus musculus
Database: Mouse Genome Informatics, Mammalian Phenotype annotations of single-gene genotypes
Description: failure of one of the testes to descend into the scrotum
Identifier: MP:0031286
Synonyms: unilateral cryptorchidism
Parent terms: is a cryptorchism

Genes whose perturbation gives this phenotype (7):
- Arid5b (AT-rich interaction domain 5B): Arid5b<tm1Pjh>/Arid5b<tm1Pjh> PMID:11483573
- Bmp5 (bone morphogenetic protein 5): Bmp5<se>/Bmp5<se> PMID:5692092; Bmp5<se-Ca>/Bmp5<se-Ca> PMID:5692092
- Fkbp4 (FK506 binding protein 4): Fkbp4<tm1Dvds>/Fkbp4<tm1Dvds> PMID:15831525
- Hoxa10 (homeobox A10): Hoxa10<tm1Ipc>/Hoxa10<tm1Ipc> PMID:7667266
- Insl3 (insulin-like 3): Insl3<tm1Par>/Insl3<+> PMID:10391220
- Lrp2 (low density lipoprotein receptor-related protein 2): Lrp2<tm1Her>/Lrp2<tm1Her> PMID:16143106
- us (urogenital syndrome): us/us PMID:7906966
